Sufentanil citrate
Homo sapiens, DSigDB

Evidence: text mining of abstracts

Genes named with it (3):
- ARSA (arylsulfatase A): PMID 20650380, 22705968, 20485956, 20584682, 23685100, 22179922
- IL6 (interleukin 6): PMID 23724151, 24429400, 21138901, 24794447, 23480345
- POMC (proopiomelanocortin): PMID 21894705, 20458906, 23713310, 22502772, 24621826
